Organism: Caenorhabditis elegans
Source: WormEnrichr library GO Biological Process AutoRIF Predicted zscore
Set type: genes predicted for the term from their co-expression with genes already linked to it

Genes (200):
ncs-2 abts-3 unc-14 pes-7 mak-1 eat-6 ida-1 ampd-1 par-1 egl-19 mrp-2 zoo-1 lgc-39 tom-1 gpd-3 nep-11 R11F4.1 lin-2 ncr-1 rpy-1 nhl-1 hir-1 klf-1 xbx-5 rbc-1
unc-73 unc-13 mlk-1 mef-2 jph-1 egl-44 pef-1 daf-5 Y15E3A.4 trk-1 ckr-2 lin-18 ptr-8 cpna-5 K02D10.1 daf-4 madf-9 qui-1 Y71G10AR.4 dapk-1 marc-5 mca-3 cdh-1 ipgm-1 ZC239.6
pxl-1 C44H9.5 ilcr-1 unk-1 nhx-4 unc-82 tps-2 saeg-1 F37A8.5 spv-1 pde-1 kin-1 pdfr-1 lev-10 ptl-1 C34B4.2 gap-1 snf-3 vhp-1 aat-5 slo-2 pitp-1 toe-4 mnk-1 gem-1
gpa-7 lec-3 gbb-1 gfrl-1 K03A11.5 camt-1 C34F6.10 kin-2 ZC190.4 egl-4 ncx-4 F32B5.7 tpa-1 hif-1 ndnf-1 lin-59 F32B5.6 ztf-17 npr-28 Y43E12A.2 hda-4 kcc-2 dkf-2 nep-2 nhr-88
tbc-14 lin-14 olrn-1 T01E8.1 C45G7.13 F41C3.2 gpcp-1 nhr-130 fdgt-1 azin-1 plc-1 T13H5.1 unc-2 mgl-2 glt-4 nkb-1 lpr-2 unc-79 tent-5 F46G10.2 srr-4 tax-6 seb-3 ZK470.2 dmsr-8
dlk-1 ptp-1 ncx-2 let-756 K02A6.3 nhr-5 prk-1 nrx-1 faxc-2 lim-9 K05F1.6 cpna-1 pck-1 nhr-120 dnbp-1 unc-9 daf-8 unc-16 cebp-1 mrp-1 ceh-18 H10E21.5 dgk-5 B0546.3 zfh-2
igeg-1 unc-36 T07F12.4 crim-1 pde-3 lfe-2 sma-9 nhr-105 tub-2 pde-4 akap-1 T12A7.2 sipa-1 K02F3.2 rbf-1 jnk-1 lgc-50 unc-53 klp-4 atgp-1 C26D10.6 F21D12.3 unc-49 F22B7.1 pde-6
nhr-45 Y70G10A.3 egl-10 F28C1.3 exc-5 egl-8 aldo-1 unc-103 deb-1 dmsr-1 adah-1 mpz-1 rskn-2 tps-1 ace-2 T22F7.4 ppm-2 fbxl-1 nhr-126 cest-26 DH11.5 nhr-42 nlp-14 gpd-2 K09E9.4

Gene list: mitochondrial RNA metabolic process (GO:0000959)
